MP_INCREASED_CIRCULATING_ATRIAL_NATRIURETIC_FACTOR
Mus musculus, MSigDB 2026.2.Mm, Mammalian Phenotype Ontology

greater than the normal concentration of the peptide hormone in the blood that regulates the water-electrolyte balance and acts as a vasodilator

Exact source: MP:0005522

Members (5):
- Kcnj11 (potassium inwardly rectifying channel, subfamily J, member 11)
- Npr1 (natriuretic peptide receptor 1)
- Slc12a1 (solute carrier family 12, member 1)
- Slc4a5 (solute carrier family 4, sodium bicarbonate cotransporter, member 5)
- Vdr (vitamin D (1,25-dihydroxyvitamin D3) receptor)
